# developmental and epileptic encephalopathy 56

Organism: Xenopus tropicalis
Source: Alliance of Genome Resources disease annotations
Evidence codes: IEA electronic annotation

A developmental and epileptic encephalopathy characterized by early-onset seizures in most patients, intellectual disability, and variable behavioral abnormalities that has material basis in heterozygous mutation in the YWHAG gene on chromosome 7q11.

Associated genes (1):
- ywhag (tyrosine 3-monooxygenase/tryptophan 5-monooxygenase activation protein gamma): implicated via orthology, IEA based on YWHAG (Hsa)

Identifier: DOID:0080282
Synonyms: DEE56; early infantile epileptic encephalopathy 56; EIEE56; YWHAG-RELATED CONDITION
Parent terms: is a early infantile epileptic encephalopathy; is a autosomal dominant disease; is a developmental and epileptic encephalopathy
